Presynaptic Dense Core Vesicle Exocytosis (GO:0099525) BP
Homo sapiens, Enrichr library SynGO 2024

Set type: genes with a curated synaptic location or function
Resource: https://www.syngoportal.org/

Genes (13):
CADPS, CADPS2, DNM1, DNM2, DNM3, RAB10, RAB5A, RAB5B, RAB5C, RIMS1, SNAP25, STXBP1, SYT10
